# Cd300a

Organism: Mus musculus
Source: miEAA, miRTarBase mature

microRNAs (34):
- mmu-miR-105
- mmu-miR-1194
- mmu-miR-129-1-3p
- mmu-miR-129-2-3p
- mmu-miR-150-5p
- mmu-miR-1896
- mmu-miR-24-3p
- mmu-miR-291a-3p
- mmu-miR-291a-5p
- mmu-miR-291b-5p
- mmu-miR-294-3p
- mmu-miR-295-3p
- mmu-miR-302a-3p
- mmu-miR-302b-3p
- mmu-miR-302d-3p
- mmu-miR-3064-5p
- mmu-miR-3085-3p
- mmu-miR-3087-3p
- mmu-miR-30a-5p
- mmu-miR-30b-5p
- mmu-miR-30c-5p
- mmu-miR-30d-5p
- mmu-miR-30e-5p
- mmu-miR-3106-5p
- mmu-miR-3110-5p
- mmu-miR-3470b
- mmu-miR-3471
- mmu-miR-384-5p
- mmu-miR-5101
- mmu-miR-5125
- mmu-miR-5127
- mmu-miR-546
- mmu-miR-653-5p
- mmu-miR-713
